Transcription factor: DOT1L (DOT1 like histone lysine methyltransferase)
Species: Homo sapiens
Database: ChEA3 tissue library, lymphatic
Content: genes co-expressed with the factor in samples of this tissue

Co-expressed genes (299):
KMT2B, LENG8, SYMPK, REXO1, PHRF1, SRRM2, SBF1, NCOR2, CHERP, TNK2, PPP6R1, PRKD2, FBRS, MYO9B, PRR12, KDM4B, DNM2, BICRA, MED25, DENND4B, STAT6, PLXNA3, AKT2, PRRC2B, ATP13A1,
RAVER1, ANKRD11, FGD2, POLM, MAPK8IP3, SIDT2, PCNX3, UPF1, CIC, SF1, FBRSL1, NSUN5P1, MICAL3, KMT2D, SETD1A, SIN3B, ARHGEF1, PRRC2A, RAPGEF1, TCF3, RABEP2, POU2AF1, TUBGCP6, ATXN2L, PRAG1,
FBXO46, ATP2A3, FAM53B, BRD4, WDFY4, DDX51, SNRNP70, RHBDF2, SUGP2, DCAF15, PLEC, HIP1R, TMEM131, TLE3, SEC16A, MKNK2, EHBP1L1, SMG9, ZMIZ2, PLEKHG2, TMEM86B, SLC12A9, DNHD1, CCDC88B, MAP3K14,
RTEL1-TNFRSF6B, ACIN1, CD19, LINGO3, BTBD2, DMWD, ZNF469, TFEB, ZNF783, MZF1, SAFB2, ARID1A, INO80E, CNOT3, GIGYF1, BTBD6P1, CAPN15, CIITA, PPP6R2, APC2, PIK3C2B, MAU2, SCAF1, EPN1, CPSF7,
ZC3H18, RP11-2C24.9, FZR1, SYVN1, ARHGAP45, NLRC5, TRIM11, MAP4K2, TRAPPC12, CD74, CC2D1A, SIPA1L3, RNF31, ARHGEF2, ABHD16B, DHX37, MYO18A, SETD1B, FOXP4, ANGPTL6, TMC8, RNF44, NPAP1P6, SH2B1, EP400,
PNKP, NRIP2, CD37, FUS, TMEM259, STAG3L5P, ANKMY1, HDAC10, ZNF672, ITPR3, DRD4, PITPNM1, GGA2, PTPN23, JADE2, LARGE2, LRCH4, UNKL, RP11-192H23.4, FHIP2B, STRADA, TBC1D27P, CPNE5, KCNC3, CLCN7,
ARHGAP27, FMNL3, PCSK7, PARVG, CD22, PKD1P1, LPAR5, POM121, ZNF865, DHX34, DTX2, HLA-DQA1, TRRAP, CACTIN, ZDHHC8, MAP3K10, TBC1D22A, DENND3, INTS1, C15orf40, PI4KAP2, CARMIL2, HPS4, SREBF2, DGKD,
WASH5P, FSCN2, STAT2, ILF3, PELP1, PNPLA7, ZBTB12, TRAPPC14, MLLT6, INPPL1, ZC3H4, RFX1, HLA-DOA, HCG4P11, ARID1B, U2AF2, SNAPC4, NBEAL2, SEMA7A, ZNF276, ALDH16A1, TEP1, TAF1C, CLASRP, FCHSD2,
BBS5, BLK, NPIPB11, VAV2, LRWD1, WIZ, TSC22D4, SLC38A10, DDX17, PAX5, SOX10, FCRL1, TRIM66, MFSD12, HSF1, CLIP2, AKAP17A, IQSEC1, ALOX12, INPP5D, CYBC1, HEMK1, TRAK1, ASXL1, AKNA,
CIAO3, ARHGEF18, CSK, ICOSLG, CCDC78, CTB-133G6.1, NPIPA1, RERE, DNAH1, MEN1, UBAP1L, SBNO2, PABPC1L, PUS1, OGG1, DBNL, RUFY4, INF2, TATDN2, FLYWCH1, KHDC4, EP400P1, FP325331.1, IFNLR1, MS4A4E,
BCL9L, FBXO41, CTA-150C2.20, BTN2A2, TBC1D10B, INPP5E, PAN2, QSOX2, MEF2D, RP11-815I9.3, PRSS53, ADAR, ADAM28, SYNGR1, SHISA8, HLA-DQB1, PPIL2, CRB2, RANBP10, KCNN4, IKBKB, ZC3H12D, MS4A1, TSC2, ST6GAL1,
CSNK1G2, PLCXD1, NISCH, PLEKHG7, POU2F2, POLRMT, RAB11FIP4, IKZF3, AHDC1, GRIN3B, TFAP4, CCDC88C, WASH2P, ZNF444, RANBP3, MED22, SYTL1, SEL1L3, HIVEP3, LYL1, NPAP1P4, PCED1A, TNFRSF13C, ZXDC
